# FKBPL

Organism: Homo sapiens
Source: Harmonizome dataset Pathway Commons Protein-Protein Interactions
Set type: interacting protein
Association: protein-protein associations from low-throughput or high-throughput protein-protein interaction data
Measurement: association by data aggregation

FK506 binding protein like. The protein encoded by this gene has similarity to the immunophilin protein family, which play a role in immunoregulation and basic cellular processes involving protein folding and trafficking. The encoded protein is thought to have a potential role in the induced radioresistance. Also it appears to have some involvement in the control of the cell cycle. [provided by RefSeq, Jul 2008] (NCBI Entrez Gene Database, 63943)

Genes (84):
AAR2, ABL2, AHSA1, AIP, ANKRD49, APP, ARAF, AURKB, BAG2, CDC37, CDK1, CDK11A, CDK4, CDKN1A, CFLAR, CHORDC1, CHUK, CTTN, CYFIP1, DNAJB1, DNAJC7, DNM3, EFTUD2, EIPR1, ESR1,
ETF1, FBXO24, FBXW2, FER, FKBP4, FKBP5, GET4, GLMN, GNA15, GNAZ, GNB2, GNB4, HNF4A, HNRNPM, HSP90AA1, HSP90AB1, HSPA2, HUS1B, IKBKB, IKBKG, IRS4, KAT5, KEAP1, MLF1, MOS,
NLRP12, NOD1, NR1H3, NRF1, NUP98, PPID, PPP5C, PSMD3, PYCR2, RAE1, RAF1, RBCK1, RCN2, RPAP3, SETDB1, SIM2, SIRT6, SKP1, SKP2, SMYD3, STUB1, SYNE2, TARS2, TOMM34, TTC4,
TTC9C, TUBA1B, UBC, UNC119, UNC45A, UPF1, USP18, USP19, WSB2

Link: http://www.ncbi.nlm.nih.gov/gene/63943
